Set: TULP3
Species: Homo sapiens
Database: Enrichr library BioPlex 2017
Set type: proteins that physically interact with the named protein or belong to its complex
Resource: http://bioplex.hms.harvard.edu/

Genes (44):
RAD18 PHKB MTMR3 PARN IFT43 THNSL1 KANSL2 WDR35 LYSMD1 SIRT1 TUB PPP1R12A IFT140 DPH1 FOXK2 KLHL42 ARIH2 NUMB USP7 ARIH1 KBTBD7 GNL1 MCRS1 CAV3 OBSL1
PDLIM5 PML BCR DCAF16 ANKRD54 MAPK3 PIP4K2C GGPS1 BACH2 TTC21B IFT122 WAPL MAPK9 FOXK1 ANKHD1 JMJD6 RNF138 WDR19 PIP4K2B
